# starvation resistance: normal

Organism: Candida albicans SC5314
Source: Candida Genome Database phenotype annotations

The level of resistance to starvation conditions.

Genes whose perturbation gives this phenotype (2):
- RAD53 (serine/threonine/tyrosine protein kinase): null, homozygous diploid, classical genetics, nitrogen starvation for 2 h, mutant shows normal induction of autophagy upon nitrogen starvation PMID:38132782
- MEC1 (protein kinase): null, homozygous diploid, classical genetics, nitrogen starvation for 2 h, mutant shows normal induction of autophagy upon nitrogen starvation PMID:38132782
